# thioredoxin-disulfide reductase complex

Organism: Homo sapiens
Source: Gene Ontology annotations
Aspect: cellular component
Evidence codes: IPI physical interaction

A protein complex which is capable of thioredoxin-disulfide reductase activity.

Genes annotated directly (1):
- TXNRD1 (thioredoxin reductase 1): part of, IPI PMID:17512005

Identifier: GO:1902515
Parent terms: is a oxidoreductase complex
